osteopetrosis
Xenopus laevis, Alliance of Genome Resources disease annotations

An osteosclerosis that has material basis in lack of bone resorption which results in abnormally hard and brittle bones.

Identifier: DOID:13533
Synonyms: Albers Schoenberg disease; Albers Schonberg Disease; Albers Schönberg disease; Congenital Osteopetrosis; marble bone; Marble Bone Disease
Parent terms: is a osteosclerosis
Child terms with annotated genes: Worth syndrome (1); ectodermal dysplasia and immunodeficiency 1 (1); autosomal dominant osteopetrosis 1 (1); autosomal dominant osteopetrosis 2 (1); autosomal recessive osteopetrosis 5 (2); autosomal recessive osteopetrosis 8 (2); autosomal recessive osteopetrosis 3 (2); autosomal recessive osteopetrosis 1 (1); autosomal recessive osteopetrosis 2 (2); autosomal recessive osteopetrosis 4 (1); autosomal recessive osteopetrosis 6 (2); autosomal recessive osteopetrosis 7 (2)
Evidence codes: IEA electronic annotation

Associated genes (6):
- ca2.L (carbonic anhydrase 2 L homeolog): implicated via orthology, IEA based on CA2 (Hsa)
- ca2.S (carbonic anhydrase 2 S homeolog): implicated via orthology, IEA based on CA2 (Hsa)
- plekhm1.S (pleckstrin homology and RUN domain containing M1 S homeolog): implicated via orthology, IEA based on PLEKHM1 (Hsa)
- lrp6.L (LDL receptor related protein 6 L homeolog): implicated via orthology, IEA based on LRP6 (Hsa)
- plekhm1.L (pleckstrin homology and RUN domain containing M1 L homeolog): implicated via orthology, IEA based on PLEKHM1 (Hsa)
- lrp6.S (LDL receptor related protein 6 S homeolog): implicated via orthology, IEA based on LRP6 (Hsa)

Further genes annotated to more specific terms (12):
clcn7.L ikbkg.L lrp5.L ostm1.L ostm1.S snx10.L snx10.S tcirg1.L tnfrsf11a.L tnfrsf11a.S tnfsf11.L tnfsf11.S
